Cellulitis
Homo sapiens, Harmonizome dataset DisGeNET Gene-Phenotype Associations

Link: https://www.disgenet.org/browser/0/1/0/C0007642
Set type: phenotype
Association: gene-phenotype associations curated from genetic association studies
Measurement: genetic association by data aggregation from genome-wide association and other genetic association studies

Genes (37):
- AEBP1 (AE binding protein 1)
- AGGF1 (angiogenic factor with G-patch and FHA domains 1)
- BLNK (B cell linker)
- BTK (Bruton tyrosine kinase)
- CAMP (cathelicidin antimicrobial peptide)
- CD79A (CD79a molecule)
- CD79B (CD79b molecule)
- COL1A1 (collagen type I alpha 1 chain)
- CXCR4 (C-X-C motif chemokine receptor 4)
- CYBA (cytochrome b-245 alpha chain)
- CYBB (cytochrome b-245 beta chain)
- DEFB4A (defensin beta 4A)
- ELANE (elastase, neutrophil expressed)
- FLT4 (fms related receptor tyrosine kinase 4)
- FOXC2 (forkhead box C2)
- GATA2 (GATA binding protein 2)
- GFI1 (growth factor independent 1 transcriptional repressor)
- GJB2 (gap junction protein beta 2)
- GJC2 (gap junction protein gamma 2)
- IGLL1 (immunoglobulin lambda like polypeptide 1)
- KIF11 (kinesin family member 11)
- LMNA (lamin A/C)
- LRRC8A (leucine rich repeat containing 8 VRAC subunit A)
- NCF1 (neutrophil cytosolic factor 1)
- NCF2 (neutrophil cytosolic factor 2)
- PIK3CD (phosphatidylinositol-4,5-bisphosphate 3-kinase catalytic subunit delta)
- PIK3R1 (phosphoinositide-3-kinase regulatory subunit 1)
- PLCG2 (phospholipase C gamma 2)
- SLC35A1 (solute carrier family 35 member A1)
- SLC35C1 (solute carrier family 35 member C1)
- SRP54 (signal recognition particle 54)
- STAT3 (signal transducer and activator of transcription 3)
- TCF3 (transcription factor 3)
- TCIRG1 (T cell immune regulator 1, ATPase H+ transporting V0 subunit a3)
- TNFRSF1A (TNF receptor superfamily member 1A)
- UNC80 (unc-80 subunit of NALCN channel complex)
- VEGFC (vascular endothelial growth factor C)
